# NONHSAG050525

Organism: Homo sapiens
Source: miEAA, NPInter mature

microRNAs (33):
hsa-miR-18a-3p, hsa-miR-590-3p, hsa-miR-18b-5p, hsa-miR-190b-5p, hsa-miR-33a-3p, hsa-miR-6835-3p, hsa-miR-125b-5p, hsa-miR-543, hsa-miR-142-3p, hsa-miR-324-3p, hsa-miR-33b-3p, hsa-miR-425-5p, hsa-miR-876-5p, hsa-miR-320b, hsa-miR-613, hsa-miR-320c, hsa-miR-323a-3p, hsa-miR-489-3p, hsa-miR-186-3p, hsa-miR-3118, hsa-miR-221-3p, hsa-miR-1298-5p, hsa-miR-4319, hsa-miR-5590-3p, hsa-miR-4735-5p,
hsa-miR-134-5p, hsa-miR-21-3p, hsa-miR-299-3p, hsa-miR-125a-3p, hsa-miR-382-5p, hsa-miR-320d, hsa-miR-4429, hsa-miR-218-1-3p
